Pathway: trehalose degradation pathway
Species: Rattus norvegicus
Database: Rat Genome Database Pathway Ontology annotations
Description: Those metabolic reactions involved in the degradation of trehalose. While the synthesis of trehalose does not take place in vertebrates, the catabolic route of its metabolism does occur.
Identifier: PW:0001300
Parent terms: is a trehalose metabolic pathway
Evidence codes: ISO sequence orthology

Genes annotated directly: ISO from SMPDB (13):
Atp1a1, Atp1a2, Atp1a3, Atp1a4, Atp1b1, Atp1b2, Atp1b3, Atp1b4, Fxyd2, Gck, Slc2a2, Slc5a1, Treh
